GO term: microtubule depolymerization
Species: Schizosaccharomyces pombe
Database: Gene Ontology annotations
Description: The removal of tubulin heterodimers from one or both ends of a microtubule.
Identifier: GO:0007019
Synonyms: microtubule disassembly; microtubule shortening
Parent terms: is a microtubule polymerization or depolymerization; is a protein depolymerization; is a supramolecular fiber organization
Child terms with annotated genes: astral microtubule depolymerization (1); plus-end specific microtubule depolymerization (2)
Aspect: biological process
Evidence codes: IMP mutant phenotype

Genes annotated directly (5):
- dam1 (DASH complex subunit Dam1): involved in, IMP (happens during meiotic prophase I) PMID:23770679
- dis1 (TOG/XMAP215 microtubule plus end tracking polymerase Dis1): involved in, IMP (happens during meiotic prophase I) PMID:23770679
- klp5 (kinesin-8 family plus-end directed microtubule motor Klp5): involved in, IMP PMID:12426374
- klp6 (kinesin-8 family plus-end directed microtubule motor Klp6): involved in, IMP PMID:12426374
- mcp1 (protein mcp1): involved in, IMP PMID:24530531

Further genes annotated to more specific terms (1):
peg1
